Set: VISCUS (part 3 of 3)
Species: Homo sapiens
Database: Enrichr library TISSUES Curated 2025
Set type: genes or proteins expressed in a tissue or cell type
Resource: https://tissues.jensenlab.org/Search

Genes, continued:
TMEM52B, TACSTD2, SHISA5, RAET1E, WIPF1, SGIP1, SLC10A6, CDK10, KITLG, COASY, TJP3, MBLAC2, MID2, PMS1, PPFIA2, DERL1, ATP6V0B, ZNRF2, ADM2, MUC5B, ICAM1, NIT1, MOB3C, BBS12, GP1BB,
UBLCP1, GPR171, MRPL36, BSDC1, GLIS2, MPC1, HIRIP3, EDEM2, CMC1, TIMMDC1, SLC15A1, PDHB, ARVCF, PCDHB16, IQGAP1, MYO9B, PDE3A, CETN2, NKX2-5, PALS1, ZDHHC14, INSRR, IRF2, AGPS, LPP,
POGZ, CNNM3, LAMC1, GOLM1, IL17REL, USP11, ADGRG5, SLC9A4, PTGER1, NKAPD1, ATP5PB, ZBTB18, SPINT1, SYBU, NPL, POFUT4, DBT, ACOT7, CSDC2, FGFR4, NOSTRIN, ANKEF1, RIPK2, RNPS1, FKBP11,
PPM1G, KIF16B, TSPAN9, HPS3, EBI3, PCNT, ANPEP, RETNLB, CLNS1A, SYNE2, UGT1A3, SRPRA, PPP1R12A, VPS26A, CMKLR1, NAPSA, DCDC2, GDNF, LOC102724197, PCBP1, DHH, NT5C3B, TBC1D2B, POSTN, SNAP23,
NFE2L3, WDR81, NEK1, ESYT2, SURF1, NIPBL, SP2, ASAP3, CLIC6, TIGD6, AGA, VKORC1, KRT76, CES3, MASP2, SORD, THOC5, RNF170, LDHA, SLC27A2, PCK2, PEAK1, BCCIP, PIGG, EIF2B1,
PPP6R2, APOO, MED7, LGALS4, INMT, GFM1, VCAN, UBE2V2, CAPN2, TIMM8A, SMC3, TPPP, SLC39A9, SLC16A4, OCIAD1, SOX6, SPPL2A, ZNF529, LMAN2L, ERBIN, PNKP, GBA2, FGA, RABL6, LRRC8E,
H6PD, IL17RE, RPA3, VPS29, CDC42, NUP42, CYP3A4, H1-5, APOBEC3F, ZNF513, CMBL, MAN2A1, TMED10, SLC4A7, GCAT, ACTL6B, ECHDC3, ADD1, POLR2L, ASL, ZNF573, CDHR3, NCF1, CCDC47, IGFBP6,
STX18, GPRC5A, SULT1C4, SNX15, CYB5A, ITGA11, LAS1L, TMEM51, STARD3NL, SKAP1, LMAN2, CPT2, RGS19, SESTD1, SLC34A3, SUPT3H, CTIF, SLC4A2, PARP12, STX17, MTUS2, VRK1, ALDH2, CCN2, CGAS,
FLNB, CTSF, TLR1, H2BC4, SERPINB7, TUBB, MTTP, FAM234B, HLA-DRB3, GLP2R, TM4SF5, KIF13A, P4HB, VPS16, SMC5, CCL23, GJA4, NHSL1, GCNT3, PISD, PRKCH, NKX6-1, ACD, ERP44, MARCHF1,
VPS45, TCOF1, HAL, PAN3, CANX, MAP3K9, CHAC1, MAIP1, IER5, MLH1, CTNNA1, F12, CASP9, PLGLB2, ACOT4, TMED2, MAP7D2, PRR5, NRF1, CFP, ATP5MF, DPF2, FBH1, SLC4A1, DEF8,
UGT1A1, SMG1, KLF4, KIFAP3, ABCB8, CCDC43, DYNC1LI2, CCT7, ERCC6L2, SSR3, TPP2, CLEC18C, TMX3, RPL14, ATXN1L, SLC7A11, KCTD9, SCAF1, CWC15, CBX8, CLBA1, SMIM1, ZNF524, HSH2D, PPP2CB,
ATP8B4, VPS13A, SYPL1, SPTSSA, ITM2C, PEX19, NPTN, STK26, SRRM2, RPS12, ALAS2, UGT3A1, KLF2, ACSS2, BLTP3B, COL16A1, SLCO1A2, LYRM1, BCL11B, SSRP1, TMEM63A, RFX7, UBXN1, MFAP4, CFAP300,
BNIP1, SLC22A13, PCYOX1L, FER1L6, GPRASP2, CDS2, SWSAP1, MUC6, ANAPC1, SACK1A, CACNB3, CARS1, ZNF558, HPGD, DPYSL3, TRIM17, MALT1, STK16, RAP1GAP2, RAPGEF2, THBS3, ESYT1, TNFRSF19, RFTN1, EPHA2,
SPINT2, GANAB, DNAJA3, ETV6, PPP1R10, CD63, POF1B, BTNL3, USP3, CKMT1B, ZNF608, AARS1, LEPROT, MICOS10-NBL1, DAB2, RAD23A, RNF141, TXNDC9, NDUFA8, ASPDH, POLR1G, CD177, SPOCD1, RNF166, ZNF248,
CDC42EP2, ARHGAP45, MAPKAP1, ERP27, NDUFB9, CCM2, C4A, KDM1B, EEFSEC, SRSF5, KIFC1, ELAVL1, ANAPC2, ATP2B1, MARK3, PTMS, GFER, ARMC10, RNF20, DDX42, HSPA5, GDF3, KAT14, NOP2, GPR137,
AMBRA1, PATZ1, NAP1L2, SIPA1L3, HADHA, GPAM, ACADL, GAREM1, CDK9, ZC3H15, DHRS7B, ADH1B, INA, CD68, DMRTC1, ZFP36L1, PODXL, SNRNP200, SBDS, EPRS1, ATP5MGL, ARPP21, SERPINA1, INPP5F, PUDP,
PECAM1, YWHAQ, DPYD, PPP2CA, MRPL52, ARL6IP5, FBXO8, PPP1R1B, MAMDC2, NADK2, EIF4E, ATP10B, KCNK1, TAF3, ATP6V1B2, B4GAT1, GPR17, YTHDF1, VAMP3, ERC2, NLRC3, STAM2, PABIR3, TMEM87A, SRRM1,
CYLD, ARHGAP30, DPH5, SLC9A8, TMOD2, PDE8A, DNAJC25, RPL23A, PHF2, PPIA, GAL3ST1, DFFA, CCT3, DEK, ENTR1, SORBS1, PDGFB, ABCD2, SECTM1, DNAJC6, MMP26, ACADVL, SULT1A2, IARS2, MTG2,
CAVIN3, COL4A4, NBAS, DPT, SCAPER, AOC1, XPNPEP2, AMMECR1L, SDE2, PI4K2B, CAMK2N2, AIFM3, STAT1, AKR1C1, FCRL6, RPL7A, EDN1, EMC1, GSTA1, ABCC11, GOLGA1, NAXE, FSTL4, MCRS1, YIPF5,
GZMA, ARRB1, FOXO3, FASTKD4, STAMBP, CXXC1, PGAM5, HBG1, OTULINL, NOAZFP, LRRC59, MLLT6, WWC3, AMACR, SLC48A1, CLOCK, EXOC3L4, KALRN, TRAPPC13, DHRSX, INPP5D, CYBB, NAT9, ZNF623, PAICS,
ERBB3, WDR24, FBF1, MED4, APBB1IP, CBR4, SP8, ENTPD8, CAPNS1, CLDN1, MGME1, MPRIP, MYBPC1, REEP4, CCND1, FURIN, MMRN1, COMTD1, EFNA3, PFDN1, HBA2, CNOT2, GDPD3, SST, NOTCH2NLB,
RNASEK, HS3ST3A1, HGSNAT, ARRDC1, SUMF1, CSNK2B, PRCC, MRPS31, KRT2, FBXW5, EDAR, ANK3, ERLN, OXCT1, SLC6A8, AP3B2, CEP44, CTR9, PLXNB2, ENG, COPS3, SLC10A2, BORCS5, SGTA, PTPN21,
SLC35E2B, PNPLA7, MAN2B1, CXCR4, ZNF385A, PRPH2, PLIN2, TMEM132E, RPL23, SLC12A3, TNNT3, PNO1, POU2F1, ARMCX4, CENPL, DSCAM, EXOC3L1, ARHGAP27, LPIN2, STX5, MCC, KIF12, UQCRH, ZFAND3, ASB8,
GALM, HNRNPC, MUC3B, MDC1, YIPF1, GTF2H1, RAB3GAP1, AIM2, KLHDC7A, KLC1, STXBP2, RAB7B, NRAS, DHRS9, MDH2, PINX1, HYAL2, ACAD11, FEN1, SHB, PSPH, UQCRC2, NECAB1, SLC25A37, TNFRSF14,
NPY1R, FCMR, ABAT, FBXO11, SMAP2, FCN3, SLC2A6, TMEM35A, MS4A7, CRADD, BCKDK, FXYD2, USP20, POLR2J, PSMA6, HSPH1, CHCHD6, RPS3, NOXO1, NOSIP, EIF3M, ARF4, LRRC19, CDKN2AIP, NSDHL,
MBIP, TMEM167B, SLC3A2, SULF1, TSLIG3A, TNRC18, FIS1, RETREG2, MAGI1, CENPS-CORT, WDR33, CALR, ITGA2, PCBD1, YKT6, TTC38, IMPDH1, PKP2, ELOVL5, PLIN1, LARS1, RPL28, SIN3A, CCT2, CASP2,
SLC39A1, COPS5, RAB6A, FUBP1, ARHGAP4, CYB561D1, ABCG8, ARHGEF11, CCDC186, DNASE1, MAPK12, ANKRD11, HDAC4, CALCR, THOC2, PLIN5, ZNF200, PEX11A, MROH1, COXFA4L2, GALP, NCKAP1L, MS4A12, ADAM8, ENPP7,
BCKDHA, TGDS, THRAP3, ARHGAP10, KLHL22, ZNF614, INPP1, SLC4A11, CA14, PLCB3, GFAP, TMEM131, TPD52L1, TM2D2, ANKRA2, GM2A, GGA1, JMJD8, RPL35, COIL, WFDC1, EP300, RASA2, PDSS1, ZNF829,
POLR2C, PGM2L1, PRSS8, GGT1, NAT14, DOCK5, ANKIB1, DHRS2, ZNF527, CCL20, GCA, MIA3, EYA1, RGS10, EMILIN2, TOE1, YEATS2, PGAP1, ZFHX3, VIL1, ADIRF, RNASEL, NUDC, SIK3, KCNJ15,
NHERF2, PHPT1, IPCEF1, MAST2, KCNH5, ATP6V1B1, ENTPD5, IQSEC1, PDCD10, MIGA1, SMYD2, CTXN3, FCHSD1, TCEAL4, NIPSNAP3A, NOX1, CAPN9, IFRD2, NDUFB1, RIC8A, LURAP1L, CNOT1, PHYKPL, CNOT10, BCL2L15,
HPD, KHSRP, ETFA, PXMP4, GAMT, NUMB, PLOD1, CALM2, EDC4, UBN1, CFAP251, AP3S1, SUCLG1, HDAC10, SETD2, KANK2, GLDC, GRTP1, CAMK2B, WRAP53, MUC21, DNAJB2, CCDC57, PHACTR4, DEFA5,
ITPKC, SKIC8, CLPTM1L, CHMP4C, ARID1A, CLCNKA, ACYP2, GJB3, PTPRB, CYRIB, UTP11, PEF1, PRKCQ, SLC22A9, FRMD8, TRIM5, NUP35, STX7, ICAM3, VDAC1, HABP4, CMYA5, MAGEC3, DCTN2, ATG13,
APOOL, VSTM1, DROSHA, PM20D1, CTSV, NOL9, XPNPEP1, PAQR3, DSPP, WDR83OS, UCK1, TAF6, EFHC1, SUDS3, SNX33, SH3RF1, PRRC2B, AP1B1, TET3, UBE2D2, CIAO1, UNC45A, SELENBP1, FLVCR1, SH3BGRL,
FLOT2, POMT1, MPEG1, AIFM1, CDC7, HBD, CARD14, AURKA, RITA1, CELF6, SPHK1, QKI, TIMM50, CALML5, PRXL2A, SPAST, SLC4A4, OSBPL3, KCNK5, CDIP1, DSC3, THAP7, DCAF7, UBQLN4, AVPR1A,
PGPEP1, UGT2A3, KIF2C, COMMD1, FBL, CEACAM5, CCNH, DGAT1, CBFA2T2, SRP72, F8, GNMT, TNNC1, NCOA5, RHEBL1, HOOK1, DDX24, PACS2, MGAT5, RILPL2, DNAJB5, SERPINA10, RNF38, ZC3HC1, EVC2,
IST1, SPC25, ANP32A, SUMO2, CLEC1B, MPV17, SCARF2, IDH3G, PLXNA4, PRICKLE3, NUP160, KLKB1, IDNK, CRAT, PITPNC1, CACFD1, GPR146, IPO7, NLGN4Y, RIC1, UBE2L6, PACSIN2, GUF1, DPM1, GCN1,
EFNB3, SCML1, REL, PCNA, CUX1, CKB, ALDH7A1, TGIF1, ACSM1, TNFRSF11B, DHCR24, CTRC, ZSCAN9, PYY, NME4, EPHX2, CPNE3, KRR1, UBA7, APOL1, CLCNKB, GDA, ERGIC2, TNK1, TM9SF2,
TCP1, ACKR2, COMMD7, GSDMB, SORBS3, SBSN, TRAF3IP2, CBLIF, SMAD3, STOX1, ADAM17, SCYL1, NRDC, FNIP1, DHRS11, ACSF2, GREM1, TMEM192, EML2, BATF2, MTMR4, PLCE1, RBM33, NID1, GAK,
ELAC2, KISS1R, RIDA, CITED2, VPS35, LACTB, HOXD9, CCNG2, GGT6, PDLIM5, ADH1C, MAGEA9B, MMP28, BOC, SLTM, STXBP6, TRAP1, GTSE1, TRIM10, GAS6, SPTBN2, TESPA1, CD79A, DHRS12, DCPH1,
CRTC3, ATXN10, HSPA1A, MMADHC, ELFN1, TLN2, RDH16, COX17, EZR, CRIP2, DMXL1, NTMT1, DGAT2, PSMC1, DDX56, ROCK2, TRMT10C, SLC34A1, SEMA4A, INSC, FAM162A, RPL31, NLRP2, GCGR, IRAG2,
NRCAM, RNF32, AAMP, FAF1, DGKZ, LMNA, PLA2G4C, ATRN, ZBTB7B, GOLGA8B, TFIP11, AHCYL2, NIPSNAP1, PSMG3, NCOA7, TERF2, FBXW9, S100A9, CXCR6, GALNS, SELENOP, UMPS, ELMO1, NCBP1, PON3,
AGTR1, ITGB3, MITF, COQ8A, PLEKHA5, CHD3, TNRC6B, FCER1G, SNRK, UTRN, NKX2-3, GNE, N4BP2L2, ZHX3, ZNF493, BPNT1, MPPED2, MED8, ZC3H7B, SPDL1, NCAPG, PAH, TANK, SLC12A4, RPS10,
PARP3, SRF, TRAPPC3, PGM1, KIF22, CTRB2, MAPT, PARVB, PWWP2A, MYLK3, HADHB, DHCR7, MAP1LC3B, HLA-B, JPT2, LHPP, GHDC, FKTN, CRACD, MAP4, ROBO4, SGO2, PFAS, LY96, FBLN1,
AIF1, CMC2, SSUH2, PDK3, TMC7, RTRAF, FMN1, P2RX4, ZBTB48, LIMA1, LYPD1, CPVL, NUMA1, BRD4, TLN1, PHLDB2, GNPDA1, KRT78, SS18L1, BUD13, SAMD1, SEC62, SHARPIN, AP1AR, ATXN2L,
STARD4, DDI2, JUND, RALGAPA2, PGLYRP2, APMAP, FDFT1, H3-3B, SLC35G1, ARFGEF3, AASS, CTPS2, ATP5F1E, PLCD1, TXNRD2, LRRC14, ZNF33B, DNMT1, TMEM54, SUN1, ODAPH, RNASE1, GINS2, SGSH, CLMN,
TRMU, NAALADL1, MS4A4A, MGLL, RANBP3, UBE2S, DHX8, ADGRL3, MVD, ATP7A, RIMS1, TACR1, PPP1R13B, ZFTRAF1, POGLUT3, VASN, ASPN, SPDEF, APBA1, ITGB2, USP22, HAO1, HMGCS1, HSPA9, MCM10,
GXYLT1, ABCA6, XPC, STARD10, ENGASE, DIP2B, MRPS30, PMEPA1, CDH2, LASP1, SNIP1, ITLN2, RBL2, DNMBP, TWF1, XRCC4, TMEM183A, SMARCD2, HARS1, GUCY1B1, PAX8, CYP2C9, SAMD4B, UBXN6, RGS3,
RAB25, CYBRD1, FANCC, DOCK11, IGF2BP3, VMO1, USP6NL, PLEKHG3, SIAH1, MNMIP1, TFRC, ATAD1, CMTR1, RB1CC1, ABLIM2, NLRP3, DIXDC1, THADA, SNX7, PPP1R13L, KLF16, MORF4L2, PTK7, ALDH16A1, PSMD10,
B3GALT5, C2CD2L, EPB41L2, MAD1L1, RSL1D1, RBBP4, KDM2A, AHI1, ARID2, RNF216, MOGAT1, CSGALNACT2, MARCHF7, MRI1, PARP1, WDR59, KIF4A, SPTY2D1, PARS2, CYB561D2, ECD, UNKL, COPS2, CCDC88C, NMRAL1,
METAP1, SLC44A3, CD53, CYP4A22, AHDC1, SARNP, ZNF564, CLK3, IFI27, APEX1, ADA2, ELMOD2, CHD9, TRIOBP, FBXL5, LTB, NIPSNAP2, YTHDC1, NFATC3, TRPV4, TBX3, SELENOK, SLC7A6OS, TMEM200A, MVP,
ABCE1, EGLN2, REG1B, MLPH, USHBP1, TFR2, SNX6, PYGB, DBI, TMEM68, HMGN3, FLII, GBP4, APLN, CYP3A5, SUCLA2, DHX30, ESYT3, OAS1, CCL2, ARL11, DPEP2, FAM20A, TLCD3A, ISOC1,
GNL2, PSMD5, RGS9BP, PUM2, HJV, SLC38A10, FKBP3, ABCC2, AGRP, RAB3IP, LRRC32, DHX34, PLA2G2D, RAD9A, CPQ, SELENOO, AADAC, CBFA2T3, ZCCHC7, DNAJC1, GUK1, SH2B1, RAB34, ARL8B, COL3A1,
PNKD, SLC29A2, MACROD2, CARD19, PCGF5, GSDMA, ADAMTSL4, HYCC2, HSPBP1, PTPN12, CAMLG, ABHD10, SIRT6, STOML2, CAMK1, NDUFA9, SOX15, CD59, PON2, FBXO27, EIF2B3, NPDC1, VAPA, SPRYD4, UCHL5,
ATP2A3, QSER1, DENND1A, ACP6, AFG3L2, SREK1, ANTXR1, YIPF4, PDE3B, MT1M, PPME1, KERA, ART5, FABP1, THEMIS, TASP1, MMP15, FTCD, IL1RAP, MAFF, SNW1, BCORL1, HNRNPK, CD320, ATP8B2,
KIAA1217, ANXA10, APOA2, VAV1, MAT1A, MRPS15, MCAM, VTI1B, KLK6, PLA2G4F, CCDC61, TRIM6-TRIM34, MPHOSPH6, CXCL12, CCDC191, RETREG1, HAAO, PRKAR1B, EDF1, TRIM35, ZNF575, GPATCH4, PLLP, PRKCZ, GLRX,
RTCB, HELZ, MAGEA9, ITGA7, FDX1, PLVAP, TRIM38, TALDO1, TM4SF18, NEURL4, CHMP4B, COPA, CDCA4, WDR45B, TRA2B, SAP25, OTUD4, KANK1, RSRC2, CACHD1, PABIR2, CFAP97, PAWR, SIK2, PNLIPRP1,
CLIC2, AVEN, DIAPH3, SDAD1, ALG14, PTPRS, RAB7A, SHROOM3, SLCO2B1, HCAR1, FAM8A1, SULT1B1, PLCH2, ALLC, PHC3, VDAC2, TMSB10, SYNRG, NRN1, PRPF40B, ID2, CALCOCO1, SNAP29, RNF19A, AKAP8,
UBXN2B, PRMT2, MON1B, COL6A1, AKAP12, UPB1, SPTAN1, GBA1, NOP56, ATP23, ALCAM, EIF4G1, SLC29A3, LAD1, MFSD6, EPB41, NAB2, IARS1, DENND4B, RPS14, HLA-E, NDUFAF5, SLC38A5, FRS2, WDR91,
LYSMD3, PIGP, PITX1, DSTN, SERPINB9, IVD, MRPL43, DENND2C, ARHGEF6, OXR1, GSDMD, PPFIA1, CTNS, EFTUD2, PI4KB, RANBP6, WNK1, TSPAN4, TEN1, GLCE, F8A3, SCGB1A1, WDR20, PSMD2, NMRK1,
IL7R, OFD1, METTL1, SRRM5, CSTF3, TRIP10, KLHL6, TMEM38B, SF3B2, PACS1, EMC4, STAM, AEBP1, TXN2, GOLGA8A, GALNT14, NUGGC, SPTLC3, LSM12, RNF10, TRAPPC12, ZNF414, ZMYM5, TUBB2A, ECI2,
GORAB, PCNX4, HTR3A, ARPC2, SNU13, CHST3, AP1M2, GMPR2, LACTB2, TRPV1, SEMA3G, FXYD5, ZNF592, HEATR6, ITPRIPL2, ABCB11, CORO1A, DDX20, ALDH4A1, LSR, ARMH4, CEP128, TOR3A, LILRA2, MCMBP,
POLR2B, TCEA1, IMMT, UBTD2, DIDO1, ATP11B, APIP, RXRB, KLHL21, ZNF407, ARSD, BNIP3L, SCPEP1, ACAP2, ARID5B, RICTOR, CALU, HNRNPUL1, SEPTIN4, KIAA1191, HECTD1, PCSK6, ABHD17A, HELB, HNF1A,
FGF9, GALNT6, TUBA4A, CCT4, HSD17B8, SELENON, PPP1R3G, CMA1, GPR18, SPHK2, KLF3, FGFR1, VPS37A, ANXA6, FMO1, PHKG2, LOC102724652, XRN1, PLXND1, TNFSF13, LTBP1, FAM114A2, AGXT, BTNL9, AZU1,
SLC25A23, OGT, EEIG1, MPND, FAM3D, KCTD21, PITRM1, SCGB1D1, NUP107, MICAL3, ANXA2, LYN, EFNB1, CELA2A, KCTD18, GPD1, EME2, FOXP1, RDX, PIBF1, SLC26A6, SMARCA5, ZNF148, KMT2D, GPR132,
CRHBP, WDR55, NAB1, CCDC86, IQSEC2, ITLN1, SLC28A2, MT1H, TRIM39, DAXX, RNF185, RCSD1, TRAK2, SLC9B2, NKAIN3, BCL7A, ZNF217, MTMR6, NUP98, TAFA1, SPG7, NCOA2, LIN9, DYRK4, ATP12A,
MMD, NFKB1, GTF3C2, VEZT, TPSAB1, MYO1B, PTGIR, FGD5, LAMA2, SLC10A5, ZNF366, CD74, NME6, RHOA, LRP2, TARBP2, AHSA1, ARHGAP19, KCNK6, EED, DAAM1, SLC22A7, ECM1, CNOT6, FILIP1,
SCAP, DAZAP1, DCAF10, UQCRQ, NEK3, TBC1D9B, BCS1L, HNRNPAB, BICD2, DUSP2, GPER1, LSM3, IBTK, PCK1, PALM3, PPM1B, SYTL4, RAB17, APOL3, KRT16, C8B, CALM1, ATRIP, IRX2, C2CD4A,
EI24, MTFP1, ARL3, THUMPD2, ELF2, PGK1, SCIMP, ZNF410, PDK2, SH3GL1, PRPF39, PPIE, PRKDC, CYP4F11, GJC3, NDUFB5, RESP18, IBA57, RAB18, EPHX1, CACNA1D, CC2D1A, CGNL1, C8A, PRDM10,
CARD8, HTR3B, ESF1, WBP1, PRP4K, LGALS9, EIF3C, ST3GAL6, MYL12B, C8G, PSMB8, HMG20B, FCGBP, ABHD12B, RCAN2, AQP10, PJA1, STXBP5, AAK1, ELF5, COX4I1, VIM, MPHOSPH10, KAT2B, IMPDH2,
VTA1, PICALM, CELSR1, SIGLEC8, NSD3, ABCD1, FABP4, RABGEF1, ARL15, MMACHC, SCRN2, ORM1, CDR2, SEC23B, INTS14, FCHO2, ABL1, TP53I13, GDAP2, PAXBP1, PTPRK, ABCB10, METTL14, MRPS25, CDV3,
FTSJ3, TM9SF3, UBA6, PDAP1, RHOT1, GSTO1, FEM1C, SLC4A9, TCAF1, BTG1, STX4, ENPEP, SDHA, PNLIP, ATP13A1, PSMB3, DNAJB4, CFI, IRF2BP1, SFXN5, ZNF507, PCIF1, SNAP47, KIAA0232, IDH2,
HSD17B6, PAFAH1B2, DNHD1, ERAP1, PTPN4, FIZ1, CLCA4, RPN1, DEFA1, SF3B3, UBR7, HGS, AHCTF1, RBM14-RBM4, SLX4, TMEM43, STN1, OSTM1, LARP4B, NEO1, IQGAP2, SSH3, LGALS3BP, FLT3LG, ATP7B,
FBXW4, RIMBP2, CHD1L, ZC3H18, SLC13A3, ILF3, FARP1, CAMK4, MYLK, PRKCI, ANG, GAA, AFTPH, F8A2, RGL2, QDPR, PHIP, GEMIN6, RPL22, PDE9A, BICRA, NDUFS8, NFYA, ING5, THUMPD3,
TCEAL6, CEBPZ, ZSWIM1, STON2, LRRC25, TGFB1, ARHGAP9, FAM20C, NTHL1, HMGCL, EIF5AL1, NADK, KANK4, GJB2, NPR1, RAN, SETD1B, DRD5, NAA80, PSG7, ADCY4, PEMT, APPL2, GLYAT, RBP4,
SLC39A3, RIPOR1, AQP12A, FASTKD2, ZC3H4, NBPF1, GJB5, TSKU, MARS1, CEACAM6, CD7, VSIG10, AK1, FYB1, LATS1, PPP2R1B, CMC4, TPM1, CCAR2, WAS, ALKBH7, RPS7, RMDN1, CDA, RASSF9,
PYGO2, DKK3, CYSLTR1, CENPA, CRYM, SLC1A5, FN3KRP, TAF1A, GATM, ADGRF1, MTMR12, EXOC4, CLYBL, EHBP1, SIL1, IDUA, POU2AF3, H2BC18, SCRN3, CYP7B1, ZSCAN29, HAGH, LYG1, SEC14L1, NFAT5,
DNAJC5, LTBP4, BORCS6, MEP1A, PGAP3, ASPA, NAGPA, PADI4, NMNAT1, ARGLU1, ZNF827, GNS, PITHD1, PIK3CG, HIPK2, FAM13B, KIRREL1, SNRPA1, STX3, S100A4, PIGO, PHF1, F13B, ZFYVE19, DNAJB12,
RESF1, CORO1B, WBP11, SP100, SERF2, YAP1, R3HDM2, NEK9, SART1, ANO10, TP53BP1, NCLN, KLK1, EMD, RNF111, APOL2, RPL37, KANSL3, CYP11B2, TBC1D22A, PPID, CCDC170, CKM, OVCA2, PTDSS2,
THNSL1, NCKIPSD, COQ3, DBR1, RSRC1, CAND1, RNLS, HTR4, BCL2L10, SEM1, CLINT1, HSD17B12, RASSF6, PRPF31, PLA2G2F, MEIOC, UNC13B, MYCBP2, POLR1B, S100A14, KCNK10, ENAH, ARID1B, ATP4B, PLA2G1B,
ANKRD17, RTTN, SFXN1, HNRNPA2B1, NMNAT3, CYBC1, EIF4B, MINK1, MAST3, TFF3, TTC3, FMNL1, PPIL4, PEX2, CLPTM1, PGRMC2, EZH2, TLR8, CCNG1, PPIH, ERLIN2, TAF12, PAPOLA, AMDHD1, METTL8,
DMWD, OLFML3, BAIAP2, ISL1, UTP14A, MFN2, IL2RG, RNF24, COPS9, ACOX1, PTGFRN, TMEM161A, TMEM120A, CYP8B1, KPNA1, TSC22D2, SON, ANKRD27, TLR4, FAM110B, TBXA2R, SARS1, TRABD, FES, KL,
TMBIM6, ADAMTS20, ARL6IP4, MRPL14, NDUFA3, EVI5, RNASEH2A, BIN2, UBA1, CCDC92, USP28, ZXDC, SLC25A40, ZNF396, TMEM62, BID, KLHL3, CLPS, SMAP1, VCP, RPS3A, TGFBI, MAP1S, MUC5AC, PSMA3,
MMP23B, MARCHF6, RACK1, NME1, CRACR2B, PGAP6, ASPH, MTA2, CDH17, PHGDH, MMAB, CNOT11, DYNLL1, CYSRT1, DGKG, CAV1, PLIN3, MRPL35, SCRIB, MSH5, NUP93, MRPS5, HMGCR, AK2, HNRNPF,
RTN3, IL16, TM9SF1, C1D, RHBDD1, ATG4A, HUS1B, TRAM1, LTA4H, EPS8L2, ESRRG, FST, ACTR3, TDRKH, CZIB, PADI2, PSMB6, ITGA6, IFNW1, GIMAP4, NUP133, APLP2, TADA2A, EVA1A, ASXL2,
USH1C, PITPNM1, CEPT1, BCL10, HPS6, GPNMB, GTF3C5, AKR1A1, ALDH1A1, ARFGAP2, CSE1L, CYP2C8, ACOT12, POLM, PAXX, CFAP410, AARS2, MBTD1, TP53RK, RHOJ, RPL12, SHFL, TMED1, PGC, TUBGCP6,
MLEC, TCIRG1, RPE, GPRC6A, ARHGAP12, TVP23B, MCEE, NSUN2, GAPVD1, CREB3L4, CNPY3, PARG, KIF19, NCOR1, TMEM143, PHF14, PNISR, DOCK1, GDPD2, SIGLEC1, ATAT1, GARS1, SACK1G, PTTG1IP, RBM26,
ENO1, PHAX, AFG2A, SORBS2, LNPEP, NR2C1, TEFM, SMR3B, ENSA, ELP2, PIEZO1, SH2D4A, SMOX, E2F1, FRMD4A, MANEA, DCHS2, MYH11, SMIM44, PCBP2, KCNE4, MARVELD1, ATN1, ARHGAP36, ULK4,
COMMD10, GPD2, SLC20A2, APOC4, LRG1, DCAKD, NRG1, MRE11, POLDIP3, SLC22A3, NUP205, TRIT1, MTHFD2, RPS26, FLCN, GLYCTK, SETDB2, CPSF2, VIRMA, STXBP3, PRICKLE1, EIF3B, SERPINA5, CA3, DNAJC9,
SUCLG2, NFKBIB, PI4K2A, ITPRIPL1, PTPN18, GGCX, MAL2, IWS1, GPSM3, EIF3K, ZNF841, SLC3A1, TCEAL8, CTNNB1, GSTM1, SEC11C, LOXL2, EP400, DDX19A, AKR1B1, ZNF780A, CTTN, FUT5, DNASE1L3, BMP4,
ZBTB44, SH3BGRL3, SIRPA, HCK, CD52, PLPBP, TLDC2, BNIP3, RPS6KA1, GALNT9, STT3A, CEP131, STARD3, SPAM1, HIBCH, ITGB1, ZNF583, KIF24, HMBOX1, GINS4, NRP1, SRSF10, IDH3A, VPS26B, NELFB,
SLC2A2, SERPINB8, DCAF5, NTN4, PPCS, CYP2B6, ARG2, MRM3, SLC24A5, SERPINA9, ITGB6, ZMAT2, DVL2, KLHL14, SRFBP1, SCFD2, SCGN, ARMC5, CYB5B, NOLC1, CFAP73, PSTK, SLC38A3, KLF9, MTRR,
AKT3, PLEKHA4, ELOVL1, SLC28A1, GPR15, DFFB, TASOR2, TBXAS1, SOAT2, ARHGEF12, AACS, TSPAN15, CNBP, KRT14, DDX41, TTC7B, HSPA4, EBPL, UBR4, FAH, NDUFAF1, TP53INP2, DOCK8, PSMD13, CLTB,
MICAL2, PDXK, SLC33A1, TFEB, CAPN5, COXFA4, UGT1A4, ZFAND6, IRF5, A4GNT, CROCC, YIPF6, CCKBR, AMIGO2, ETS2, COL17A1, ACAD9, EAF1, MSTN, TPR, DRC3, ZFP2, FBXO30, THOP1, SENP2,
SCN5A, SAR1A, DTYMK, USP7, PLAC8, SEPSECS, CUTA, FGFR2, USF1, UBE2E3, NPEPL1, KCNJ10, PBLD, GFRA1, TJP1, DNAH10, ZNF215, CFLAR, OLFML1, HUWE1, MRTFB, RAD23B, C4BPA, PARP8, HKDC1,
ATP5MC2, SERPINA4, RIN2, RGN, BCOR, TRIM26, ZNF24, GLDN, HIC1, GPR158, ZNF350, FABP7, PIF1, USP24, HECTD4, TIMM10, SCAMP2, TMEM154, ARRB2, B3GALNT1, MICOS13, CCNDBP1, ZUP1, KNG1, LSP1,
CDC42EP5, ARID4A, NR1I3, ACTR2, NAT8, RPL5, WBP4, NASP, ZNF629, EPPK1, FAM3C, CEP170B, ABCC8, RPS8, ZNF385B, IRGQ, PSMD11, CHAC2, ITGB7, SERPINA7, CENPK, PRELP, PLCD3, PAMR1, CENPW,
ARL6IP1, KPNA4, ALS2CL, ASAP1, COL6A3, RSPRY1, IKZF1, BLOC1S2, ZNHIT6, PCDHB14, CELA3B, PSMD7, PRUNE1, SCARB1, CREB3L1, MZT2A, SRP54, EPC2, ATP5F1A, DOK4, CNRIP1, CARD6, DMAP1, LATS2, NCSTN,
PRR12, TAGAP, TRMT2B, PSIP1, TENT4B, ARHGAP35, LONRF3, IGF2, MOGS, KCTD12, FMO3, HNRNPR, YBX1, NUP88, CERKL, MAST4, CTSW, MGMT, DEFB1, SERPING1, EGFL7, DHRS4, CYB5R5, RNF167, RNF139,
CD99, FRK, LEMD2, SNX5, NOTUM, ROCK1, TRIM15, HLA-DPA1, GPBP1L1, PSCA, PRAG1, ASGR1, RPL9, MBD1, BTN3A3, RBM6, YAE1, LAGE3, RNF169, SFTPA2, PIK3R6, TNFRSF13B, CYB5R3, CXCL14, ARHGDIA,
MTREX, RAB1A, FLOT1, RHBDL2, FKBP14, CCAR1, MTARC2, CD70, RBM27, SLC17A4, DENND3, FAM174A, BMP2K, ADPGK, ZNF471, UAP1, EHHADH, ARHGEF28, REEP1, LARP4, CNOT8, PPFIA4, ARL17B, PRPF8, SLC6A7,
SOX10, COTL1, PURA, ERAL1, TBC1D22B, AGAP3, HERPUD1, SLC7A2, NEK7, UGT1A9, GRM8, CAMK1D, MLNR, TMED4, CECR2, MS4A10, ARSF, KAT6A, HPSE, TRPM7, UPP2, TCAF2, DPY19L2, RUVBL1, RBM15,
NDUFA1, ITSN1, CHCHD3, KRT13, RBMX, SAP30, DLG1, MPV17L, RPL39, SLC35A2, SLC22A6, POU2F3, ANK1, UGT2B7, ITGA1, PPA1, AP2M1, FMR1, GFPT2, LMTK2, POP5, KRIT1, RWDD1, CCDC198, SLC7A8,
HNRNPU, AP4M1, CCDC178, S100A10, IRS2, SUPT7L, TRRAP, CCDC159, CCL15, DAND5, BCL7B, NRBF2, CNN1, GIPR, MLXIPL, EMC10, SLC36A1, CTSC
